Kinase: GAK (cyclin G associated kinase)
Species: Homo sapiens
Database: KEA3, BioGRID 2021 library
Content: binding partners from BioGRID

Interacting proteins (102):
RABGEF1, TRIM25, CEP162, STON2, DAB2, HIP1, HSCB, SMAP2, DENND1A, CCNG1, SYNPO, PARP10, KIDINS220, GBF1, ACTRT1, CPSF7, LRRK1, PLXNA3, ESR2, FEM1B, HSPBP1, RNF181, MFHAS1, PIK3C2A, AP2A2,
BCAR1, CALM1, CLASRP, XPR1, ATP13A2, SACK1B, CLINT1, PICALM, SEC16A, ZNF106, PUS7L, PTPRO, MISP, NTRK1, RBM14, TNK2, SP1, ALK, CLTCL1, AP2M1, AP2B1, MYO1C, STAMBPL1, RAB29, TGOLN2,
GTSE1, HSPA8, INF2, HIP1R, GOLGB1, GPX7, SEC13, AAK1, WNK1, EPS15, AFAP1, CPM, IARS2, DBN1, PXN, PHKG2, KIF3A, LGR4, AXIN1, MAB21L2, SPTAN1, LRRK2, CLTA, SEC24C, FAM174A,
CAPZB, SACK1H, PLEKHA4, AP2A1, CALML3, NUMB, DMWD, BMP2K, CDK5, CBLC, LIMA1, CLTC, EDRF1, APP, PSMA5, USO1, CHMP4A, CLTB, PALS1, FBXW7, BAG5, MYO6, STAMBP, C5AR2, PPM1B,
TNK1, PHGDH
